Organism: Mus musculus
Source: Alliance of Genome Resources curated wild-type expression
Aspect: anatomical structure

Genes expressed here (3):
- Daam1 (dishevelled associated activator of morphogenesis 1): (TS15, RNA in situ) PMID:15533824
- Pax6 (paired box 6): (TS15, immunohistochemistry) PMID:11714669; (TS17, immunohistochemistry) PMID:11714669
- Sox2 (SRY (sex determining region Y)-box 2): (TS17, RNA in situ) PMID:11714669

Structure: optic cup intraretinal space
Identifier: EMAPA:16676
Parent terms: part of optic cup
